Disease: Vasculitis of the Skin
Species: Rattus norvegicus
Database: Rat Genome Database disease ontology annotations
Description: Inflammation of the blood vessels in the skin.
Identifier: DOID:9003779
Synonyms: Cutaneous vasculitis
Parent terms: is a vasculitis
Evidence codes: ISO sequence orthology

Genes annotated directly (1):
- Ccl2 (C-C motif chemokine ligand 2): susceptibility, ISO PMID:11844145
